Organism: Homo sapiens
Source: Harmonizome dataset GO Biological Process Annotations 2023
Set type: biological process
Association: gene-biological process associations from curated gene annotations
Measurement: association by literature curation

Genes (14):
- FLNA (filamin A)
- SUFU (SUFU negative regulator of hedgehog signaling)
- NFKBIE (NFKB inhibitor epsilon)
- NFKBIA (NFKB inhibitor alpha)
- PKD2 (polycystin 2, transient receptor potential cation channel)
- MDFI (MyoD family inhibitor)
- LATS1 (large tumor suppressor kinase 1)
- PKD1 (polycystin 1, transient receptor potential channel interacting)
- GET4 (guided entry of tail-anchored proteins factor 4)
- DBN1 (drebrin 1)
- CTNND1 (catenin delta 1)
- YWHAB (tyrosine 3-monooxygenase/tryptophan 5-monooxygenase activation protein beta)
- KEAP1 (kelch like ECH associated protein 1)
- PTPRM (protein tyrosine phosphatase receptor type M)

Gene set: cytoplasmic sequestering of protein
The selective interaction of a protein with specific molecules in the cytoplasm, thereby inhibiting its transport into other areas of the cell. (Gene Ontology, GO_0051220)
Link: http://amigo.geneontology.org/amigo/term/GO_0051220
